# su(Hw) (P08970) (part 1 of 2)

Organism: Drosophila melanogaster
Source: GTRD 18.06
Method: at least one ChIP-seq meta-cluster of the factor in the promoter, -1000 to +100 bp from the transcription start site

Bound genes (4194):
mRpL22, CG15611, tRNA:Lys-CTT-1-11, GstT3, pre-mod(mdg4)-K, CG4612, meso18E, Sgs5, mt:tRNA:Val-TAC, CG31140, Mvk, Hr39, pain, CG9302, lncRNA:CR45962, RpS14a, Chchd2, Sfmbt, Bacc, Kul, MKP-4, FBgn0285962, CG6333, Cad87A, snoRNA:Me28S-C3227b,
rux, vsg, Rbp6, CG14085, Daxx, Dcps, snoRNA:U3:54Ab, mir-4975, Sur-8, CG6693, CycD, Acsl, dmGlut, CG13086, CG34260, crim, CG3626, mir-4948, CG18343, Nle, CrebB, unc-5, CG14903, COX7A, asRNA:CR11538,
CG34002, disco, CG30156, CG16700, CG13002, CG2701, Chsy, sbb, CG5913, CCKLR-17D1, Ac76E, esc, Sobp, Cubn2, CG12236, CG12259, tRNA:Asp-GTC-3-1, CG13220, chinmo, lncRNA:CR44617, Cyt-c-p, CG31464, Kdm2, RpL3, Tpst,
CG6983, beta-PheRS, kdn, Dhx15, wgn, lncRNA:CR44143, Myo31DF, CG32647, ana, CG13216, CG13603, lncRNA:CR44392, mRpL11, AdipoR, Dpy-30L1, snRNA:U1:95Ca, Nedd4, CG1578, Vha68-1, CG46339, CG32695, Dbct, DNAlig4, CG42465, stl,
shi, CG33453, Pez, CG7582, Mks1, roh, CG5214, mib1, CG31064, Arl2, CG14451, RpS28a, MRP, dac, velo, CG7378, CG14710, Trpgamma, CG3349, CG7110, CG15312, snoRNA:2R:9445410, CG17124, RpL22, CG33964,
CG9426, snoRNA:Me28S-G2173, rdgBbeta, Prosap, CG30289, melt, grnd, CG5674, CG32450, Rcd-1, Mob4, lncRNA:CR45463, CG3407, LPCAT, CG45069, CG46042, eIF2Bdelta, Oatp30B, Nup93-1, Trf2, asRNA:CR44375, SkpB, emp, mRpL19, Ets96B,
CG16903, lncRNA:CR44676, CG12112, CG45060, CG13894, Trissin, Arc1, asRNA:CR46067, snoRNA:Me18S-C1968, asRNA:CR44724, Arf4, slo, CG43845, mir-34, CG8531, lncRNA:CR44410, lncRNA:CR45991, Reps, mRpL50, CG2691, CG33946, lncRNA:CR44284, Ank2, CG4586, CG11655,
lncRNA:CR44048, FBgn0262511, Cap-G, tRNA:Asp-GTC-1-7, CG42554, bru2, Cpr49Ab, CG8004, CG33306, CG1607, tRNA:Gly-TCC-1-2, lncRNA:CR32368, JhI-26, Amph, l(2)gd1, CG13170, tRNA:Leu-CAA-2-3, CG5493, sfl, lncRNA:CR46206, CG34021, Dr, CG8249, Cyp311a1, Syt14,
CG43066, FBgn0004364, CG10137, px, Cpr, l(1)G0320, nAChRalpha2, sima, sno, mtd, ACXD, Spn88Ea, cpa, RhoGAP18B, Dh31-R, lncRNA:CR45297, Not1, CG43229, Fit2, CG11771, Pex13, Clic, Pstk, Vha16-1, mt:tRNA:Leu-TAG,
sl, Fatp3, U2A, blw, Fgop2, Tgi, Mvb12, Rh3, Nagk, tRNA:Gly-GCC-1-13, nAChRalpha3, galla-1, SelR, GluClalpha, Rcc1, CG14424, lncRNA:CR44127, asRNA:CR44431, SmydA-8, Afti, cana, CG7987, Hex-A, CR42548, beta4GalT7,
CG7025, aux, Wdr62, CG42717, Sin3A, Pcif1, CG43740, cact, CG33080, ball, CG11127, lncRNA:CR43892, CG14860, Tfb1, noc, Ace, mew, Spp, p47, lncRNA:CR45178, mir-280, CG15517, Tob, hid, tRNA:Gln-TTG-1-3,
CG32235, lncRNA:CR44288, OXA1L, exd, CG11601, CG7872, lncRNA:CR44312, pes, Elp6, CG42724, CG14321, CG14696, kto, Bsg, Drep1, mRpL2, PIG-Z, CG13326, AGBE, CG42613, CG8319, Myc, rudhira, Cyp318a1, CG3436,
toc, Mad1, Ide, CG4174, tRNA:Arg-ACG-1-2, sw, cac, su(w[a]), CG12895, FBgn0259705, crm, CG31493, CG12698, CG15390, pk, Rdh, Fkbp39, Try29F, Spn42De, CG9921, Sirt4, CG30076, GAPcenA, lncRNA:CR44469, Cftr,
CG43293, Cdc27, nan, CG6345, CG3847, Trs23, tRNA:Ile-AAT-1-3, Fign, CG8500, pkaap, Sans, CG1544, Fancm, CG7720, CG9849, CanB2, Ptp99A, CG6951, CG17778, snoRNA:U3:54Aa, H2.0, Idh3a, lncRNA:CR43654, Inx5, Ir56e,
cnc, CG7509, Pof, CG3556, nclb, mam, lncRNA:CR44652, ASPP, raskol, CenG1A, mim, Pde11, gro, CG9902, squ, Bub1, Rop, Trc8, Ripalpha, CG43341, cora, Chd3, Cyp6a18, FBgn0263755, frtz,
Prip, lncRNA:CR43911, CG45087, cg, rgr, asRNA:ASTR, FBgn0086081, CG10866, CG33281, inaF-C, CG8870, lncRNA:CR34052, tRNA:Asp-GTC-1-6, MnM, unc-104, CG3632, Dhc64C, CG4822, CG31089, Miga, DUBAI, ap, Syx1A, CG13337, IFT52,
htk, mus301, Orct, tRNA:Arg-CCT-1-2, Idgf3, asRNA:CR43425, lncRNA:CR45643, p23, su(r), Roe1, ebd1, bbx, HERC2, Spn28Db, CG31381, CG17219, CG5704, CG32313, CG2975, CG13192, FBgn0001981, Karybeta3, lncRNA:CR44229, CG17375, uzip,
tty, tRNA:Phe-GAA-1-4, CG17896, lncRNA:CR44444, mt:ND5, CG14537, Past1, Npc2a, CG32700, Scm, vib, Vha13, Cyp6v1, Cyp1, CG43783, lncRNA:CR45421, Cyt-c1, Tapdelta, mt:CoII, rdgB, DAAM, UQCR-Q, CG11638, CG30091, trio,
CG2887, ana3, GLaz, CG43895, jagn, lncRNA:CR43837, tRNA:Trp-CCA-2-4, tRNA:Glu-TTC-1-4, vig, mt:ND4L, Hil, Spt-I, COX7AL2, Rim, mei-P22, CG5112, CG6791, hemo, Moca-cyp, Rca1, CG6428, Synj, CG4927, CG13096, CG5892,
Uhg4, CG1907, Tusp, Cdk2, ksh, plum, anox, Inx2, Gnf1, CG7737, eIF3l, CG42832, CG45086, lobo, Myo61F, Pcyt1, Tm1, CG13912, Argp, CD98hc, tRNA:Ser-CGA-1-4, CG31957, mRpS6, Usp10, Bulli,
snRNA:U7, CG13380, mir-4981, in, GC, ss, kek4, CG6209, Hph, FBgn0263131, asRNA:CR46261, Msp300, Lk6, Bx, Gsc, PPP4R2r, snoRNA:Me18S-A469, CG17724, snoRNA:Me28S-G3081a, CG8010, MESR4, Dscam1, Lrch, tRNA:Pro-TGG-1-5, NUCB1,
CG2964, snRNA:U1:21D, Osi2, lncRNA:CR45031, Cipc, Tnks, kuz, CG9171, spoon, CG3505, mt:tRNA:His-GTG, kud, Pde6, robo2, MtnB, puc, Agpat1, Eip63E, CG30377, CG13284, Tailor, RpS11, brk, asRNA:CR44169, g,
comt, CG10445, lncRNA:CR46022, loco, CG13229, ArgRS-m, dsx, Obp56b, lncRNA:CR43817, Crag, Lcp2, Dis3, CG6550, CycT, Ccdc85, tRNA:Asp-GTC-1-9, CG15528, Ddr, asRNA:CR45281, mt:ori, CG2865, lncRNA:CR45531, lectin-22C, Ir60e, CycA,
CG5180, Vps33B, CG13970, Pde9, Kank, gpp, CG32681, mRpL34, Ns1, Jon65Aii, GstO1, CG12170, tHMG2, Hnf4, asRNA:CR45895, Ppa, Fsn, CG1142, dib, TM9SF4, lncRNA:CR43650, c12.2, FBgn0266526, CG7600, CG11263,
CG13465, CG34345, CG32767, CG10565, Ifrd1, lncRNA:CR34024, C3G, dock, CG8326, CG9018, Dlc90F, chif, Spn88Eb, sm, botv, CG6847, eIF2Bepsilon, lncRNA:CR44256, lncRNA:CR44713, CG2991, CG32856, AnxB11, CG14186, Snx3, pre-mod(mdg4)-H,
lncRNA:CR45318, CG5004, ptc, Gr28b, CG13127, Zip48C, lncRNA:CR42657, TAF1C-like, lncRNA:CR40465, CG6788, Tgs1, lncRNA:CR45390, CG13445, CG11714, PRL-1, CG30020, ND-B8, CG13810, sktl, asRNA:CR44368, CG17681, asRNA:CR45960, Teh2, Caper, Eo,
Sxl, CG33144, Syp, apt, ham, mura, tefu, CG8745, AnxB9, CG7394, snoRNA:Me28S-A1322, Ugt316A1, Mad, tun, CG34357, Acsx1R, Lsp1alpha, asRNA:CR46093, CG5715, CG13743, lncRNA:CR45216, CG33111, Smyd4-4, 14-3-3zeta, lncRNA:CR45259,
Klp98A, her, Nrx-IV, park, CG15728, Leash, Pka-R2, skd, PKD, CG8034, Ufd1, CR14798, CG8777, Socs36E, lncRNA:CR43856, sei, ckn, CG14355, CG10470, CG12935, His3.3B, Lsm12a, CG33143, CG32473, Prosalpha5,
Abcd3, asRNA:CR46005, rsh, lncRNA:CR43263, CycB3, Paics, lncRNA:CR44458, CG9945, CG31337, Asph, tRNA:Ile-AAT-1-4, CG7655, l(2)k09022, tRNA:Glu-TTC-1-6, Cdep, CG4440, lncRNA:CR31840, Alp5, CG7879, Cdc37, CAHbeta, esn, CG5989, Rap1, lncRNA:CR44805,
Rab2, CG33282, l(2)gl, nuf, Xpac, sol, Uhg5, CG9269, CG9166, FER, CG7099, tRNA:Ala-AGC-2-6, Kif3C, PGRP-SC1b, MESR3, Rac2, CG12477, shd, Unc-115a, CG43210, BORCS7, Dredd, tRNA:Gly-GCC-1-10, GstE1, CG8112,
Gp150, mdy, inc, Mef2, CG30099, Tep3, CG5853, twz, tRNA:Gln-CTG-2-5, Cul4, eEF2, Argk2, CG3358, 5-HT1A, bel, bip1, Nup50, CG7601, sr, Mpc1, Echs1, Gs2, fd59A, Pngl, mrj,
tRNA:Pro-CGG-1-1, htl, Obp99b, exu, lncRNA:CR44576, vkg, CG10026, Drsl4, CG10513, lncRNA:CR46212, lncRNA:CR43605, jet, CG7781, CG3909, Ggamma1, TP53INP, Fatp1, wun2, GstE3, hoe1, GstE11, ATPsynC, CG1943, CG15196, Fbl6,
lncRNA:CR46258, Sas-6, mbc, CG34244, Act42A, dlg1, Galphaq, CG1785, RpS16, snoRNA:Or-CD11c, CR12842, CG4049, RpL18A, E(spl)m3-HLH, CG15365, edl, FBgn0086080, pre-mod(mdg4)-N, CG15082, Abl, Nelf-A, AlkB, CG3662, beta'COP, lncRNA:CR45431,
CG12605, Eglp4, Prosbeta6, tey, Ptx1, btsz, CG10336, dhd, eIF4H1, tRNA:Glu-TTC-1-5, Gr39a, CG3225, Grip84, sut3, Karl, CG43072, r, Drsl6, Hydr1, Top2, CG5885, Npc2c, CG1764, asrij, Ant2,
elB, Prx2, Best1, CG12863, FBgn0028974, CG5886, Jra, NSD, CG12896, CG17105, l(2)34Fd, lncRNA:CR45699, CG6479, CG7542, RtGEF, lncRNA:CR43893, lncRNA:CR45363, Ect3, sbm, Gmap, dtn, CG43367, jdp, CG3829, beat-IIIc,
FBgn0265191, Zdhhc8, barr, dod, Tspo, Eaf6, TppII, Pc, CG7785, CG42445, Swt1, TrxT, Plap, CG5828, CG9752, Andorra, lncRNA:CR45352, mir-4978, Smyd5, numb, CSN3, mRpL4, CG8788, CG34376, Sps1,
CG5823, CG31688, mRpL3, Cp7Fc, ncd, corto, Pdk1, Glo1, CG2656, sea, 7SLRNA:CR32864, Reg-2, Ada3, Imp, mir-2b-1, tRNA:His-GTG-1-2, ebi, mld, CG1265, AMPdeam, CG17486, Mat1, CG14196, Cda5, CG44774,
CG8673, snRNA:U2:14B, Rpn13, Tsp29Fa, CG10286, RpL41, homer, PolrMT, Golgin97, snoRNA:hts-a, mir-9380, mRpS11, RpL23A, mt:ND3, asRNA:CR46082, gukh, CG3792, CG30393, Df31, Rph, Use1, dpr9, Semp1, FAM21, alpha-Man-Ia,
egl, Bap111, RpS4, D19B, CLIP-190, CG13631, CG10147, dome, Hmbs, ATPsynE, ND-B17, CG33288, miple2, Naa20B, CG6421, sra, CG6304, CG13875, KP78b, CG43316, CG9044, sp3, GlnRS, drpr, CG33272,
COX7C, E(Pc), Fkbp59, nudE, CG7304, CG42578, lncRNA:CR44766, Baldspot, CG14185, CG4476, spdi, CG3420, kra, Ih, tRNA:Val-AAC-2-1, PolI, Lsd-2, Glyp, CG46312, mip120, CG14464, bmm, CG7878, Targ3, tRNA:His-GTG-1-4,
CG14562, Tango5, snoRNA:Psi28S-2996, snk, Pdk, lolal, CG42714, asRNA:CR45778, eIF4E6, CG6126, su(Hw), Gug, Pdp1, Mccc1, CG33290, CG7094, CG11854, Lcp3, CG8765, Nemp, tRNA:Leu-CAA-2-1, colt, HINT1, PCID2, Ogdh,
Cyp4ac1, Spt6, comm, tRNA:Ser-TGA-1-1, CG7530, M7BP, Tep1, NT5E-2, mnb, IM18, PK2-R1, r-l, trh, Art4, CG4199, CG6271, Vav, Ing5, Bin1, Act5C, CG40045, Usp2, Syx17, pall, Ctns,
Skel, snRNA:U5:38ABa, CG13430, lncRNA:CR45950, RPA1, snoRNA:185, Mbs, CG14676, Gpdh1, Rab1, CG7943, lncRNA:CR44407, CG15742, mir-995, CG31125, Sesn, CG15117, CG34203, ppk29, Mur2B, Lmpt, CG5646, CG15210, wuho, CG11686,
CG3408, snRNA:LU, Fas1, AspRS, CG7191, CG14480, CG9784, FBgn0026370, CtsF, frj, Pkc53E, Idh, CG6470, shv, CG4733, tRNA:Lys-TTT-2-2, rn, CG17855, lncRNA:CR32218, RNASEK, CR18228, cos, CG18011, CG5770, Trmt112,
Rubicon, kri, CG5973, lncRNA:CR45939, Droj2, lncRNA:CR32027, CG34288, RpS9, tRNA:Lys-CTT-1-5, Fas3, sesB, GstD3, CG6878, CG6006, CG43658, Dronc, LanB1, mt:lrRNA, CG3301, Suv3, Gint3, Upf1, fsd, pippin, heca,
larp, CG7101, Cad96Cb, Pino, CG17721, CG31678, Jon65Ai, l(3)mbn, wapl, Nf1, dpr20, CG7420, asRNA:CR45891, lncRNA:CR45637, CG5065, CCHa1, moody, CG10462, Agps, CG34265, BRWD3, lectin-21Ca, RIOK2, Nipsnap, mfas,
Toll-9, pigs, gus, CG6310, dpp, UQCR-6.4L, side-VIII, Abp1, tRNA:Pro-CGG-2-3, lncRNA:CR45703, mid, Akr1B, CG1951, Hml, CG34194, Ctu2, RpL28, Pgant9, CG17834, CG6231, fs(1)M3, Cyp4d2, CG33253, CG10527, galectin,
Psf3, CG32500, CG8272, Rbcn-3A, CG11594, prod, CG9825, CG32772, Spt20, LRP1, Gbeta76C, CG11790, CG10747, Ost48, CG9737, stai, CG12594, RhoGAP93B, vret, lncRNA:CR44315, tau, CG46309, Snx16, CG16854, ewg,
Sym, fliI, lncRNA:CR45583, stc, CG46311, SNF4Agamma, FBgn0058178, DopEcR, Dmtn, dmpd, lncRNA:CR45609, FBgn0014002, CG3021, CG32814, CG18081, CG34210, snoRNA:Me28S-U1848, Pi3K68D, lncRNA:CR45433, pnr, Rtnl1, lncRNA:CR42549, Gr64a, snoRNA:Me28S-U3344b, Mnt,
conv, lncRNA:CR43855, Keap1, Gtpx, mt:tRNA:Phe-GAA, CG31798, PolH, Nrg, Cam, hpo, Pdss2, CG14966, CG6621, CG1812, Dlg5, lncRNA:CR45826, lmgA, CG5098, lncRNA:CR44865, tou, lncRNA:CR44842, CG4960, CG15071, Optix, Ykt6,
HisRS, tRNA:Ser-AGA-2-5, CG14160, snoRNA:Me18S-C1366, ctrip, CG6287, Hsp70Ba, chn, CG14414, nero, CG6685, snRNP-U1-C, CG2930, CG1416, CG4496, rdog, Sfp26Ad, sgll, CG14561, Cap-D2, CG6429, Dop1R2, tws, Zir, mir-3645,
Taf1, mir-4939, asRNA:CR45663, CG3961, dre4, CG9795, Osbp, osy, Nmda1, Ten-m, CG14893, snoRNA:Psi28S-2949, CG2006, SmE, CG13895, Ccdc114, tRNA:Lys-TTT-2-5, CAP, Jarid2, loaf, slow, CG43155, Claspin, lncRNA:CR43053, Lap1,
Cln3, Vps24, CG8306, GEFmeso, Dph2, Uhg1, Ttd14, CG10232, spirit, kek1, tna, Atg9, jar, Rpp30, emb, CG6106, CG4598, usp, ppk25, Oatp58Dc, Ubr3, nudC, CG10939, Paip2, CG13014,
CG4970, lncRNA:CR46265, ph-d, CG6583, tRNA:Arg-ACG-1-1, baz, ttv, ScsbetaG, CG2246, CG12531, lncRNA:CR44145, Tsp26A, Tet, AhcyL2, Grp170, CG14339, AstC, lncRNA:CR45251, CG34049, CG42674, CG34457, Lectin-galC1, FBgn0015393, tRNA:Phe-GAA-1-5, bcd,
nej, CG6040, RhoGAP100F, CG13484, Unc-76, CG30036, CG5767, CG43125, Egfrap, Cf2, CG15535, ash2, CG32017, PDZ-GEF, ths, tral, Usp7, CG30278, ctp, rst, chic, RpS10a, Prps, mir-317, fipi,
CG15894, CCT8, Tsp39D, mRpL47, Men-b, vvl, Uck, CG11815, ssp3, Tsp42Ee, Sidpn, snRNA:U1:95Cc, lncRNA:CR46198, Tim17b, bc10, scny, Nadk1b, CG5377, org-1, lncRNA:CR45434, M1BP, Sec31, CG31821, lncRNA:CR45054, Pus10,
CG14434, Mkk4, alph, CG12159, MED10, mt:tRNA:Pro-TGG, Smg5, CG31021, RhoBTB, Vha68-2, Hacl, snoRNA:Me18S-A425, CG43078, Tmhs, crq, CG8927, CG46270, Asx, Dd, Timp, lawc, milt, gem, CG16952, CG12439,
LeuRS-m, CG6282, CG30389, FoxK, mt:ND1, mir-1001, Oatp74D, DCP2, GstZ1, Hsc70-5, snoRNA:Or-CD11b, Ids, asRNA:CR44429, Dad, CG43867, Mgat4a, Wee1, Dg, snRNA:U2:34ABb, atms, fray, Dpm3, SLIRP1, Ms, lncRNA:CR43881,
hop, tRNA:Trp-CCA-2-3, lncRNA:CR44874, CG3907, CG33062, bark, CG31174, Acyp2, CG31776, Mgat2, CG15237, DCTN3-p24, snoRNA:Or-CD11a, Tmep, Polr1H, CG11882, CG3337, Wnk, Actbeta, CG9257, Nf-YA, eEF5, lncRNA:CR45187, shg, CG33346,
tRNA:Ala-CGC-1-3, modSP, CG3808, MESK2, RpS10b, mino, smg, UQCR-C2, msi, CG32075, RhoU, Dup99B, lncRNA:CR44679, Abd-B, CG4949, Nepl8, Zip71B, CG30122, TM9SF2, aos, Septin1, alphaKap4, CG4928, CG30103, lncRNA:CR43289,
csw, Wsck, CG3528, mEFTu1, Or49b, CG34299, Poc1, bma, lncRNA:CR44387, Mov10, CG7744, Pfrx, CG30120, Pkn, Ugt49B1, Grip, Rpp20, CG34133, CG8281, eIF5B, Eip74EF, CG10011, Thor, FBgn0029082, unk,
CG5068, lectin-37Db, CG15186, CG32683, CG30380, CG31141, CR15821, CG4975, grau, tRNA:Ile-AAT-1-6, Treh, FBgn0086047, lncRNA:CR45650, lncRNA:CR44795, Targ2, CG44194, HisT, CG9577, Obp83b, Rai1, Ald1, CG32563, CG15822, mir-982, Jhbp4,
CkIIbeta, RapGAP1, ana2, CG15711, path, AGO1, Polr2D, Hsc70-3, bol, betaCOP, 128up, asRNA:CR45518, CG12010, Obp8a, CG17928, foi, CG1677, Ypel, Cyt-b5-r, Eip63F-1, PIG-Wa, sgg, Meltrin, CG42365, CG10674,
disp, Pdfr, Psc, rpr, CG3698, IntS4, CG32452, eEF1alpha1, CCHa2, CG12659, lncRNA:CR33963, CG33791, CG7120, CG14545, CG32547, hig, CG3038, pzg, CG11360, Sras, mir-4980, pre-mod(mdg4)-P, ND-MWFE, lncRNA:CR34044, Dop1R1,
HtrA2, lncRNA:CR46090, CG4502, Cpr62Ba, CG2924, rdx, IntS6, mir-4962, RyR, lncRNA:CR44294, CG8366, klu, CG3036, lncRNA:CR45215, UbcE2H, NLaz, lncRNA:CR44415, CG6293, CG31041, lncRNA:CR44991, CG2162, CG14130, CG10512, mRpS21, fand,
Rs1, lncRNA:CR45430, l(2)k10201, Chro, CG13360, eIF4A, Psa, Uba5, tRNA:Ile-AAT-1-5, Pgd, chas, Serinc, CR43158, CG1486, Mic26-27, lncRNA:CR46073, Ipk2, GCS2alpha, CG12016, Npc2b, Fs, Set, CG11737, PRAS40, Hacd2,
CG14708, CG9896, snRNA:U4:38AB, CG11828, bin3, ec, rdgA, Sgs3, Bcat, lds, CG9380, CG4259, Su(fu), CG31633, crb, asRNA:CR45714, lncRNA:CR44754, RpS17, PGRP-LB, JMJD7, Drp1, CG17349, lncRNA:CR45717, lncRNA:CR44619, mt:tRNA:Lys-CTT,
Kat60, pxb, Ocrl, dnc, snRNA:7SKa, pyd, fz, Eip78C, CG10098, CG34005, rho, asRNA:CR45481, Cyp4e2, Su(z)2, pAbp, CG32365, crc, fs(1)N, Trp1, lncRNA:CR45331, ken, Atg8a, asRNA:CR43433, bbc, l(2)dtl,
wde, mir-315, Hmgs, CG13630, tRNA:Lys-TTT-2-3, sigmar, CG5721, tRNA:Asn-GTT-1-5, agt, Vamp7, CG10185, Tsc1, rgn, Mfe2, CG4168, LTV1, pre-mod(mdg4)-J, lncRNA:CR45168, kappaTry, CG31287, CG2540, lncRNA:CR44289, CG9346, CG12091, CG7137,
CG15097, CDK2AP1, Nup205, UQCR-14, Tmtc3, Dpm2, CG1440, Ance, fwd, Gmd, Girdin, Prp5, Cul3, RpS29, drn, Sec23, CG14757, Cyt-b5, FBgn0033465, ND-15, CG7546, CG33269, Mhcl, CG1324, snoRNA:Me18S-C1096,
trbd, CG8197, CG17068, CG11030, grk, CG10600, SsRbeta, gzl, CG33223, flfl, RpL37-1, lncRNA:CR46257, lncRNA:CR44782, mri, retm, His4r, Nrx-1, promL, CR43142, Or92a, Sfp93F, Ulp1, bam, lncRNA:marge, FBgn0284250,
CR44003, fdl, dimm, CG15435, CG3594, ATPCL, CG44954, ssp2, Ntf-2, CASK, CG6966, tRNA:Ala-AGC-2-8, Kpc1, nrv2, RpS19a, grn, alien, EDTP, CG6329, CG3045, CR12798, CG33523, Taf8, cno, pros,
wwk, axo, Ndc80, CG31431, elm, CG5793, brat, CSN6, schlank, tara, His2Av, asRNA:CR45142, Cog2, woc, Wdr37, tRNA:Gln-TTG-1-2, asRNA:CR44982, Ets97D, SNRPG, snoRNA:Psi18S-176, Dhdds, Diedel, Adss, Dora, Arf6,
polo, Pgm1, Rgk1, RpS5a, ppk21, CR45716, CG14111, CG6961, CG15211, Cyp6a16, CG5916, sax, CG7156, HDAC6, lncRNA:CR44662, chico, snRNA:U5:14B, Atg18a, how, CG11180, CG32249, CG10737, siz, lncRNA:CR44770, CG42741,
yki, lncRNA:CR45973, snoRNA:Psi28S-1175a, crol, N, CG5346, koi, RpS15Aa, rols, Vsx2, CG34280, CG42260, CG13454, lncRNA:CR43358, Arms, CG9030, CG12490, nwk, CG5521, CG6923, CG32074, Polr2I, RhoGEF3, Vsx1, mirr,
PhKgamma, Sry-delta, Gad1, tRNA:Ala-AGC-2-7, NaCP60E, snRNA:U2:34ABa, sif, lncRNA:CR44231, Hecw, Cbs, Vha14-1, B52, kuk, CG30083, mir-4985, Cp110, mir-287, Oli, mir-iab-8, hts, ImpL2, Svil, cmet, Sirt2, mtSSB,
dsd, lncRNA:CR45919, Dnaaf3, CG43110, br, Grip163, amon, CG6933, tRNA:Arg-ACG-1-10, lncRNA:CR45018, CG43897, f, Argk1, CG3860, Sec61gamma, kermit, Octbeta3R, syd, lncRNA:CR30055, CG31974, Vha100-2, lncRNA:CR44966, Lnpk, Sema2a, Nt5b,
CG31637, CheB93a, Boh1, tRNA:Ala-AGC-2-3, Cad74A, Hs6st, mRpS18C, mt:CoIII, mRpL33, Pdcd4, alpha-Est3, Hexo2, CG15930, E(bx), Nin, IKKepsilon, robo1, Syt1, Gs1, bs, ND-B18, CG5773, CG42560, vg, mir-4910,
wda, Gip, lncRNA:CR44986, grp, Lint-1, CheB42c, tud, if, Diap1, Gycalpha99B, mRpS16, atl, Ca-alpha1D, snoRNA:2R:9445205, Top3beta, CG31211, ftz-f1, CG2201, Rok, asRNA:CR45209, mahj, fd96Cb, tant, tai, CG15561,
TfIIEalpha, NijB, MtnA, Pgi, LpR1, CG10731, vap, Pglym78, pod1, Cox17, Zw, CG33465, Khc-73, lncRNA:CR43857, Moe, GLS, Snap29, Hrb27C, CG15715, CG17264, lncRNA:CR44034, out, spn-B, tacc, SWIP,
CG30383, CG14323, ATPsyngamma, lncRNA:CR43651, CG31223, CG17110, PTP-ER, CG15160, CG13244, CG10038, tRNA:Trp-CCA-2-2, rictor, Grl65a, FBgn0040813, CG18659, IA-2, CG31735, CG2003, CG42534, ATP8A, ush, CG9436, lncRNA:CR44620, lncRNA:CR45557, nolo,
CG18135, mRpL1, Ada2a, osi, goe, CG9331, Sas10, CG5056, CG9897, CG33169, Alp4, Proc-R, lncRNA:CR43423, tRNA:Gly-GCC-1-12, CG12071, Pomp, ECSIT, lncRNA:CR43686, lncRNA:CR42836, CG12617, tRNA:Ile-TAT-1-1, eag, THADA, CG4991, mir-4969,
HUWE1, CG7379, mir-14, tRNA:Val-TAC-1-2, CG17574, Fer2LCH, Mettl3, CG4622, Uch-L5, mir-4955, kug, CG13560, snoRNA:Me28S-C3227a, CG32573, CG9416, lncRNA:CR45632, tej, CG1354, Lamtor2, Fhos, eIF3a, Uros1, RpL8, CG14495, Gagr,
lncRNA:CR43900, E2f1, asRNA:CR44996, CG14262, tw, Phae2, TTLL4A, CG32301, Pits, Fam92, Dyro, Ip6k, pds5, FBgn0037636, tRNA:iMet-CAT-1-5, CG9915, lncRNA:yar, CG42337, S6kII, Ncc69, Bfc, Vps8, klar, Lsp1beta, ox
